Organism: Homo sapiens
Source: Harmonizome dataset GeneSigDB Published Gene Signatures
Set type: PubMedID
Association: gene-PubMedID associations by PubMedID of publication reporting gene signature
Measurement: association by data aggregation

Genes (179):
ACSL5, ADM, AGAP1, ALCAM, ANKRD1, APLP1, APMAP, ARAP3, ATP6AP1, ATP6AP2, B3GALNT1, BCAT1, BCKDHA, BLVRB, CAVIN2, CBR1, CBS, CCNB2, CCND1, CCNDBP1, CD163L1, CDC25B, CDC42EP3, CDKN2C, CEMIP,
CITED2, CLEC2B, CLN3, CLU, COCH, COL1A2, COL3A1, COL4A1, COL5A2, CPVL, CTSA, CTSF, CTSH, CTSL, CTSV, CYP1B1, DPYD, DUSP6, DZIP1, ECM1, EEF1B2, EGLN3, EIF4EBP1, ENDOG, EPAS1,
EPDR1, EREG, ESAM, FABP5, FAM107B, FBXL7, FGF2, FLNC, FOXD1, FSD1, FUT2, GALNS, GCA, GFRA1, GGH, GMFG, GPR35, H2BC12, HAS3, HES4, HEXB, HMOX1, HOXB2, HSD17B11, HSD17B12,
ID4, IGFBP5, INA, ITGA10, ITGA6, ITPR3, KCNIP1, KCTD5, KDELR3, KRT18, KRT19, LAMA5, LAMP1, LAPTM5, LGALS3BP, LMO4, LRP3, LRPAP1, LRRC20, LRRN1, LTA4H, LY6K, MAN1A1, MAP2K1, MAP3K10,
MDK, MEGF6, MGLL, MGST1, MUC1, MUC5AC, NDRG1, NNMT, NR4A2, NRG1, NTN4, OAS3, P3H1, P3H3, PARVA, PCID2, PCSK2, PDE4DIP, PDLIM4, PHGDH, PLAAT3, PLBD1, PLEK2, PLOD1, PLOD2,
PLTP, PODXL, POU4F1, PPIL1, PPRC1, PRKCZ, PRSS1, PRSS2, PRSS3, PRTFDC1, RAB32, RABAC1, RASAL3, RB1, RNF167, ROBO3, RRH, SBDS, SCG2, SECTM1, SERPINB5, SFRP1, SGK1, SLC16A2, SLC16A3,
SLC19A1, SLC27A5, SLC38A4, SLC43A3, SLITRK5, SMTN, SOX12, SPATA20, SPINT2, SPOCK1, SQLE, STAM2, SUSD2, TAX1BP1, TBX19, THBS1, THBS2, TNFSF15, TPP1, TRIB3, TWIST1, UAP1, USP11, VAMP8, VEGFB,
WDPCP, WFS1, ZBTB21, ZNF280D

Gene list: 16322222-SuppTable2
Study: PMID:16322222
Link: http://genesigdb.org/genesigdb/signaturedetail.jsp?signatureId=16322222-SuppTable2
